Organism: Homo sapiens
Source: Harmonizome dataset Rummagene Transcription Factor Associations 2026
Set type: transcription factor
Association: gene-transcription factor associations from automated text-mining of biomedical literature
Measurement: association by text-mining

Genes (27):
- ADA2 (adenosine deaminase 2)
- C1QB (complement C1q B chain)
- CAPZA1 (capping actin protein of muscle Z-line subunit alpha 1)
- CD48 (CD48 molecule)
- CETN3 (centrin 3)
- CTBS (chitobiase)
- DAPP1 (dual adaptor of phosphotyrosine and 3-phosphoinositides 1)
- DGKH (diacylglycerol kinase eta)
- ELMO2 (engulfment and cell motility 2)
- ETS1 (ETS proto-oncogene 1, transcription factor)
- FPR1 (formyl peptide receptor 1)
- FUT4 (fucosyltransferase 4)
- GUSB (glucuronidase beta)
- IL10RB (interleukin 10 receptor subunit beta)
- IL17RE (interleukin 17 receptor E)
- IL18BP (interleukin 18 binding protein)
- MAK (male germ cell associated kinase)
- MLST8 (MTOR associated protein MLST8)
- MMP12 (matrix metallopeptidase 12)
- NCOA4 (nuclear receptor coactivator 4)
- PDE4B (phosphodiesterase 4B)
- PDIA4 (protein disulfide isomerase family A member 4)
- PKD2L2 (polycystin 2 like 2, transient receptor potential cation channel)
- PSMC4 (proteasome 26S subunit, ATPase 4)
- RNASE3 (ribonuclease A family member 3)
- RUBCN (rubicon autophagy regulator)
- SOX5 (SRY-box transcription factor 5)

Set: PMC11390591-Table2.XLSX-Sheet1-SPIB_SPIB
Study: PMC11390591
